microRNA set: RP11-359B12.1
Species: Homo sapiens
Database: miEAA, NPInter mature

microRNAs (1):
hsa-miR-106a-3p
